# Cystinosis, Ocular Nonnephropathic

Organism: Rattus norvegicus
Source: Rat Genome Database disease ontology annotations
Evidence codes: ISO sequence orthology

Genes annotated directly (1):
- Ctns (cystinosin, lysosomal cystine transporter): ISO from CTD; ISO from OMIM; ISO from ClinVar PMID:10444339; 2 more

Identifier: DOID:9007952
Synonyms: Cystinosis, Adult Nonnephropathic; Cystinosis, Benign Nonnephropathic; OCULAR CYSTINOSIS
Parent terms: is a cystinosis
